Organism: Homo sapiens
Source: Enrichr library OMIM Expanded
Set type: genes associated with a disease
Resource: http://www.omim.org/downloads

Genes (99):
HSP90AA1 CSNK2A2 RGS18 PTPN13 RELA PRKN PPP2CA POU2F1 FBXO7 FUS TBP GNAS CTBP1 IQGAP1 PINK1 CCND1 GIGYF2 NR4A2 PRKACA NDUFV2 NR2F1 VIPR1 DRD1 SMAD1 DBH
ADCY5 UCHL1 FGF20 ARHGEF4 PPARA ADRB2 NHERF1 PARK12 ARNT ADCY2 AHR LHB CAV1 DRD4 ADORA2A CEBPA PARK10 GTF2B CAV3 GIPC1 PARK3 PIK3R1 CRHR1 STAT3 CREB1
PTGIR TSHB HTRA2 MEN1 APC CDK1 ADCY1 THRA AIP NFKB1 NCOR2 HMGA2 HDAC2 CREBBP OPRD1 AXIN2 HNF4A CTNNB1 ATP13A2 PARK7 CDX2 EGFR HNF1B PLAG1 LRRK2
EP300 CSNK2A1 JAK1 AKAP13 TSHR PTPRK GNAI2 FOS GNAQ LHCGR DRD2 JAK2 CGA MAPT CXCR2 SNCA PTK2 IGF1R SNCAIP BUB1 HNF1A TFAP2A PTPRU KPNA2

Set: parkinson disease
